SPATA31G1 (Homo sapiens): relations recorded in MSigDB transcription factor motif sets

SPATA31G1 has its expression controlled by AR; ESRRA; NR3C1; PGR.